severe COVID-19
Mus musculus, Alliance of Genome Resources disease annotations

A COVID-19 that is characterized by any of (1) Oxygen saturation < 90% on room air, (2) Respiratory rate > 30 breaths/min in adults and children > 5 years old, ≥ 60 breaths/min in children < 2 months old, ≥ 50 in children 2–11 months old, and ≥ 40 in children 1–5 years old, or (3) signs of severe respiratory distress (accessory muscle use, inability to complete full sentences, and, in children, very severe chest wall indrawing, grunting, central cyanosis, or presence of any other general danger signs.

Identifier: DOID:0081013
Synonyms: severe COVID19; severe SARS-CoV-2 infection
Parent terms: is a COVID-19
Evidence codes: IEA electronic annotation

Associated genes (10):
- Hbb-bs (hemoglobin, beta adult s chain): implicated via orthology, IEA based on HBB (Hsa)
- Hbb-bh2 (hemoglobin beta, bh2): implicated via orthology, IEA based on HBB (Hsa)
- Hbb-b2 (hemoglobin, beta adult minor chain): implicated via orthology, IEA based on HBB (Hsa)
- Hbb-bt (hemoglobin, beta adult t chain): implicated via orthology, IEA based on HBB (Hsa)
- Gc (vitamin D binding protein): implicated via orthology, IEA based on GC (Hsa)
- Tlr8 (toll-like receptor 8): implicated via orthology, IEA based on TLR8 (Hsa) | marker via orthology, IEA based on TLR8 (Hsa)
- Tlr7 (toll-like receptor 7): marker via orthology, IEA based on TLR7 (Hsa)
- Vdr (vitamin D (1,25-dihydroxyvitamin D3) receptor): implicated via orthology, IEA based on VDR (Hsa)
- Tlr3 (toll-like receptor 3): implicated via orthology, IEA based on TLR3 (Hsa)
- Hbb-b1 (hemoglobin, beta adult major chain): implicated via orthology, IEA based on HBB (Hsa)
